Transcription factor: SKP2 (S-phase kinase associated protein 2)
Species: Homo sapiens
Database: TransmiR v3, ChIP-seq

Level 1: binding at a predicted promoter (78):
hsa-mir-4289, hsa-mir-6822, hsa-mir-654, hsa-mir-376a-2, hsa-mir-6724-3, hsa-mir-4640, hsa-mir-4517, hsa-mir-3124, hsa-mir-4648, hsa-mir-4496, hsa-mir-486-1, hsa-mir-338, hsa-mir-6724-2, hsa-mir-4315-2, hsa-mir-6805, hsa-mir-6787, hsa-mir-6769b, hsa-mir-1250, hsa-mir-10396b, hsa-mir-7973-2, hsa-mir-8089, hsa-mir-330, hsa-mir-6799, hsa-mir-3154, hsa-mir-1302-7,
hsa-mir-6836, hsa-mir-6722, hsa-mir-376b, hsa-mir-642a, hsa-mir-661, hsa-mir-5088, hsa-mir-9851, hsa-mir-99b, hsa-mir-4477a, hsa-mir-4675, hsa-mir-3194, hsa-mir-4485, hsa-mir-4314, hsa-mir-4418, hsa-mir-12136, hsa-mir-8079, hsa-mir-4519, hsa-mir-4315-1, hsa-mir-199b, hsa-mir-5701-1, hsa-mir-548ar, hsa-mir-139, hsa-mir-769, hsa-mir-4279, hsa-mir-578,
hsa-mir-6760, hsa-mir-1185-1, hsa-mir-4672, hsa-mir-4278, hsa-mir-3679, hsa-mir-657, hsa-mir-6724-4, hsa-mir-4506, hsa-mir-376a-1, hsa-mir-6758, hsa-let-7e, hsa-mir-376c, hsa-mir-548av, hsa-mir-6761, hsa-mir-300, hsa-mir-125a, hsa-mir-8085, hsa-mir-4425, hsa-mir-6853, hsa-mir-3141, hsa-mir-6815, hsa-mir-4323, hsa-mir-3201, hsa-mir-4444-2, hsa-mir-4530,
hsa-mir-4764, hsa-mir-6165, hsa-mir-8071-1

Level 2: binding at a promoter supported by high-throughput data (3):
hsa-mir-422a, hsa-mir-4461, hsa-mir-135a-1
